Neu-Laxova syndrome 1
Homo sapiens, GenCC gene-disease validity submissions

Identifier: MONDO:0009736

Genes (2):
- PHGDH (phosphoglycerate dehydrogenase): moderate (autosomal recessive, G2P) PMID:24836451; supportive (autosomal recessive, Orphanet) PMID:24836451
- PSPH (phosphoserine phosphatase): definitive (autosomal recessive, G2P) PMID:25152457
